Organism: Homo sapiens
Source: Enrichr library Rummagene transcription factors
Set type: gene sets mined from supplementary tables of open-access papers
Resource: https://rummagene.com/

Genes (42):
- EAPP (E2F associated phosphoprotein)
- CDKN2AIP (CDKN2A interacting protein)
- EYA4 (EYA transcriptional coactivator and phosphatase 4)
- L3MBTL3 (L3MBTL histone methyl-lysine binding protein 3)
- SYBU (syntabulin)
- ARSA (arylsulfatase A)
- ST3GAL4 (ST3 beta-galactoside alpha-2,3-sialyltransferase 4)
- ZNF880 (zinc finger protein 880)
- WDR45B (WD repeat domain 45B)
- KAZN (kazrin, periplakin interacting protein)
- LINGO1 (leucine rich repeat and Ig domain containing 1)
- ARHGEF18 (Rho/Rac guanine nucleotide exchange factor 18)
- GPR174 (G protein-coupled receptor 174)
- CCSER2 (coiled-coil serine rich protein 2)
- PHRF1 (PHD and ring finger domains 1)
- SAMD4A (sterile alpha motif domain containing 4A)
- KREMEN1 (kringle containing transmembrane protein 1)
- CWH43 (cell wall biogenesis 43 C-terminal homolog)
- PDCD2L (programmed cell death 2 like)
- STAP2 (signal transducing adaptor family member 2)
- FADD (Fas associated via death domain)
- DHX32 (DEAH-box helicase 32 (putative))
- HS3ST4 (heparan sulfate-glucosamine 3-sulfotransferase 4)
- RASGEF1B (RasGEF domain family member 1B)
- FRG2C (FSHD region gene 2 family member C)
- SPRY3 (sprouty RTK signaling antagonist 3)
- HHAT (hedgehog acyltransferase)
- MICAL3 (microtubule associated monooxygenase, calponin and LIM domain containing 3)
- BCOR (BCL6 corepressor)
- FRG2B (FSHD region gene 2 family member B)
- SGPP2 (sphingosine-1-phosphate phosphatase 2)
- LRRC17 (leucine rich repeat containing 17)
- INSYN2A (inhibitory synaptic factor 2A)
- KRR1 (KRR1 small subunit processome component)
- FMN2 (formin 2)
- FRG2 (FSHD region gene 2)
- TNRC6A (trinucleotide repeat containing adaptor 6A)
- GPRIN1 (G protein regulated inducer of neurite outgrowth 1)
- ASIP (agouti signaling protein)
- HIVEP2 (HIVEP zinc finger 2)
- AKAP6 (A-kinase anchoring protein 6)
- ARHGAP18 (Rho GTPase activating protein 18)

Set: PMC7021771-41467 2020 14684 MOESM12 ESM.xlsx-CASZ1 ChIPseq In Ctrl cells-Nearest Ensembl CASZ1
Study: PMC7021771
